B cell, Lung, Lung Cancer
Mus musculus, CellMarker 2.0

Cell Ontology: CL:0000236
Papers: Picturing of the Lung Tumor Cellular Composition by Multispectral Flow Cytometry. Frontiers in immunology 2022 (PMID 35145525)
Tissue: Lung
Condition: Lung Cancer

Marker genes (3):
- Cd24a (CD24a antigen): experiment (PMID 35145525)
- MHCII: experiment (PMID 35145525)
- Ptprc (protein tyrosine phosphatase receptor type C): experiment (PMID 35145525)
